CABERGOLINE
Homo sapiens, DGIdb

Targets (15):
- ADRA1A (adrenoceptor alpha 1A): inhibitor; GuideToPharmacology
- ADRA2A (adrenoceptor alpha 2A): inhibitor; GuideToPharmacology
- ADRA2B (adrenoceptor alpha 2B): inhibitor; GuideToPharmacology
- ADRA2C (adrenoceptor alpha 2C): inhibitor; GuideToPharmacology
- DRD1 (dopamine receptor D1): agonist; GuideToPharmacology
- DRD2 (dopamine receptor D2): agonist; ChEMBL, GuideToPharmacology, PharmGKB, TEND, TTD, TdgClinicalTrial
- DRD3 (dopamine receptor D3): agonist; GuideToPharmacology
- DRD4 (dopamine receptor D4): agonist; GuideToPharmacology
- DRD5 (dopamine receptor D5): agonist; GuideToPharmacology
- HTR1A (5-hydroxytryptamine receptor 1A): agonist; GuideToPharmacology
- HTR1B (5-hydroxytryptamine receptor 1B): agonist; GuideToPharmacology
- HTR1D (5-hydroxytryptamine receptor 1D): agonist; GuideToPharmacology
- HTR2A (5-hydroxytryptamine receptor 2A): agonist; GuideToPharmacology
- HTR2B (5-hydroxytryptamine receptor 2B): agonist; GuideToPharmacology
- HTR2C (5-hydroxytryptamine receptor 2C): agonist; GuideToPharmacology
